Gene set: Familial periodic paralysis
Species: Homo sapiens
Database: Enrichr library Rare Diseases GeneRIF Gene Lists
Set type: genes associated with a disease
Resource: https://www.ncbi.nlm.nih.gov/gene/about-generif

Genes (26):
ABCC9, ADRB2, ATP1A1, ATP1A2, ATP1B1, ATP1B2, ATP1B4, CACNA1A, CACNA1C, CACNA1D, CACNA1S, CLDN19, KCNC4, KCNE3, KCNJ11, KCNJ12, KCNJ18, KCNJ2, KCNJ3, KCNJ6, MT-ATP6, MT-ATP8, PRKAA1, SCN4A, SCN5A,
SLC12A3
